Organism: Homo sapiens
Source: Orphanet rare diseases and associated genes

Associated genes (1):
- LDHA (lactate dehydrogenase A): disease-causing germline mutation(s)

Disease: Glycogen storage disease due to lactate dehydrogenase M-subunit deficiency
A rare glycogen storage disease characterized by easy fatigue, exertional myalgia, painful muscle stiffness, and cramps, with or without myoglobinuria. Pustular psoriasis-like eruptions with antecedent annular scaly plaques may be observed in some patients. In affected women, pregnancy may be complicated by abdominal pain and dystocia.
Identifier: ORPHA:284426
Parent terms: is a Glycogen storage disease due to lactate dehydrogenase deficiency; is a Muscular glycogenosis
